ZNF449 (zinc finger protein 449)
Homo sapiens, ChEA3, GTEx co-expression library

Content: the 300 genes whose expression follows the factor's most closely across GTEx samples

Co-expressed genes (300):
UBE2Q2P1, ZKSCAN8, MTR, ZNF354B, FHIP2A, GATAD1, SLC12A4, ZNF75D, DVL3, ZNF491, ZNF354C, LEPROT, MYSM1, CCDC50, LINC01376, ZC3H7A, RBMS3, CREBZF, SMAD4, SLC66A3, FTX, PHC3, ZBTB8A, SENP6, PCMTD1,
NR2C1, ETAA1, RNPC3, SLC29A1, LAMB2, FBXO4, PRORSD1P, UGGT2, PRKAA1, PRDM5, SLC25A36, HSPG2, HECTD2, HGSNAT, SCART1, ATP6V1F, DTWD1, TSTD2, DYNLL1, ARPC5L, RARS2, DDR2, ANKRA2, ZNF234, ITGA1,
RBM43, GOLGA8R, ESYT2, CLCC1, HIPK3, MRPL32, KATNB1, FBXL19, GINM1, FNDC3B, NPHP3, L3HYPDH, HYKK, ZXDA, PABPC5, CAPN7, MTX3, ECE1, ANO6, ZNF343, GTF2IRD2B, ST7-AS1, GON4L, ZKSCAN3, COPZ2,
SAMD1, OTUB1, NSMCE4A, RANGAP1, BPNT2, UBR1, WSB1, IMMP2L, ZNF791, SAPCD2, GOLGA6L4, ZNF639, SIX5, PLSCR4, PEAR1, FNBP4, MYO1C, ZNF347, COL4A2, HELQ, KLHDC1, ERCC6L2, TMEM245, EOGT, SENP7,
JPT1, RBPMS, UFL1, ATRX, CAVIN1, DCAF8, RAP2C-AS1, NAGLU, ZNF160, TECR, ARNT, CAV2, ACOT9, GTF2IRD2, MIEN1, TAF1, PTPRM, DENND6A, ATP6V0C, TCF7L1, FCHO1, ZNF136, ARMCX5, TNS2, WASHC4,
PIGL, LINC01359, GLUD1P3, THOP1, C19orf25, CHMP1A, CREB3L2, MCFD2, DDA1, NACC1, SEMA6A-AS1, NHLRC3, GULP1, MON2, ZNF322, H2AX, DORIP1, YTHDC2, VEZT, STXBP4, PHACTR2, ARMCX1, DAB2, LDLRAD2, RBM3,
GNS, SOX21-AS1, MFAP3L, ARHGAP29, RABIF, STYXL1, SH3D19, LAMC1-AS1, HEXA, TMEM135, PAFAH1B3, CTSO, DNAJC13, TTC28, KLF16, SYDE1, PDGFD, SMARCA4, EIPR1, UACA, CTNNAL1, ZNF224, ARMCX4, PKD2, ZFHX3,
ACCS, ZNF397, WIPF2, CD46, ROCK1, USP46-DT, EHD2, ZFAND1, PPIP5K2, UBE2Q2, SNX9, REM1, AKT1, TRAPPC11, PAK6, TRAF5, IPO8, COL15A1, KCNMB3, TGFBR2, JADE1, CFAP20, FERMT2, MAP4K3, AFF1,
KLHL20, GORAB, MBNL1, OSTM1, SHPRH, RXRB, SPTBN2, RBM25, BRI3BP, SSNA1, DPY19L4, DBI, SETD1B, ZNF333, TINAGL1, SLC7A5, LIMA1, BNIP2, PCDHB12, SEC63, CELSR2, PRP4K, ZBTB40, KRIT1, EVI5L,
ADAMTS9-AS2, LZTS2, EDA, MXRA7, PIK3CA, LATS2, FBXL4, SH3BP5-AS1, PARVA, PTPRG, ARHGEF17, TAS2R10, SRSF11, KANK2, TOLLIP, LRATD1, FADS3, SEC24B, DESI1, SOX21, POLK, LENG8-AS1, DDX42, TACC1, NFAT5,
XPA, MBTPS2, ZNF665, CRTAP, RBIS, KLF9, DELE1, PDGFRB, STARD13, SPAG1, TMEM14C, COBLL1, PITRM1, HRAS, SUGP1, ARHGAP6, EEF1AKMT3, OSBPL9, EBF1, AFF4, ZMYND19, MLH3, TAS2R20, MAN2C1, RAB11FIP4,
SPATA2, TMEM63B, ITGA9, AASS, TTC21B, FBXL7, ZNF280D, TLN1, RMP64, SEC31A, SNX13, SMG7, KCTD13, SLC27A4, GAS2L1, ARMCX3, LTN1, FAM114A1, UBE2G2, NID1, FBXO45, ASXL1, HFE, ZNF496, CD151
